# regulation of hematopoietic stem cell proliferation

Organism: Danio rerio
Source: Gene Ontology annotations
Aspect: biological process
Evidence codes: IGI genetic interaction; IMP mutant phenotype

Any process that modulates the frequency, rate or extent of hematopoietic stem cell proliferation.

Genes annotated directly (5):
- slc20a1b (solute carrier family 20 member 1b): acts upstream of or within, IMP PMID:33751369
- ccl25b (C-C motif chemokine ligand 25b): acts upstream of or within, IMP PMID:28803829
- sart3 (spliceosome associated factor 3, U4/U6 recycling protein): acts upstream of or within, IMP PMID:34611130
- ptpn6 (protein tyrosine phosphatase non-receptor type 6): acts upstream of or within, IMP PMID:36645087
- klf6a (KLF transcription factor 6a): acts upstream of or within, IGI with ccl25b PMID:28803829; IMP PMID:28803829

Further genes annotated to more specific terms (1):
tpd52

Identifier: GO:1902033
Synonyms: regulation of hemopoietic stem cell proliferation
Parent terms: is a regulation of stem cell proliferation
Regulates: regulates hematopoietic stem cell proliferation
Child terms with annotated genes: positive regulation of hematopoietic stem cell proliferation (1)
